# GO0032000 positive regulation of fatty acid beta oxidation

Organism: Homo sapiens
Source: miEAA, miRWalk GO mature

microRNAs (33):
hsa-let-7b-5p hsa-let-7e-5p hsa-miR-10b-5p hsa-miR-124-3p hsa-miR-126-3p hsa-miR-1296-5p hsa-miR-141-3p hsa-miR-145-5p hsa-miR-148a-3p hsa-miR-149-5p hsa-miR-152-3p hsa-miR-155-5p hsa-miR-16-5p hsa-miR-184 hsa-miR-197-3p hsa-miR-21-5p hsa-miR-214-3p hsa-miR-217-5p hsa-miR-22-3p hsa-miR-223-3p hsa-miR-335-5p hsa-miR-33a-5p hsa-miR-370-3p hsa-miR-374b-5p hsa-miR-423-3p
hsa-miR-484 hsa-miR-519d-3p hsa-miR-7-5p hsa-miR-708-5p hsa-miR-744-5p hsa-miR-877-3p hsa-miR-96-5p hsa-miR-98-5p
